# REXO4 (RNA exonuclease 4)

Organism: Homo sapiens
Source: ChEA3, GTEx co-expression library
Content: the 300 genes whose expression follows the factor's most closely across GTEx samples

Co-expressed genes (300):
ZNF485, TWNK, EXOSC5, PGAM5, MRM3, EMC6, RPAP1, TIMM29, PDCD2L, TIGD5, MRPL36, KEAP1, RPUSD4, MRPS2, KARS1, PTCD1, METTL13, RP9, POLR3D, BYSL, TSR1, PARS2, PSMD3, NARS2, DPH2,
RRS1, DDX49, POLR1G, CARM1, DHX37, RPP25L, PITPNA-AS1, DNAJA3, WDR74, ABCF2, FASTKD4, TRIAP1, ADSL, CTDNEP1, CLPP, COPS3, MRPL37, EIF3J, ZC3HC1, TMEM11, MIOS, ADRM1, MRPL14, HGH1, CSNK2A1,
RPUSD3, BNIP1, TTI1, NOC2L, COA7, RPF2, AIMP2, EIF4E2, HIF1AN, NOP9, MEMO1, ABCF1, PPID, WDR4, MRPS17, METTL2A, UBFD1, GPATCH4, HEXIM2, SIRT4, BRF2, C15orf61, MCAT, MRM2, RAD23A,
MRPS16, NUDT19, UQCC3, TFIP11, NOP14, CHAF1B, EFTUD2, ATAD3A, NOL10, RAD23B, KCMF1, POLR1B, TFB1M, CCDC43, WDCP, GEMIN6, LBX1, POPDC3, RSL1D1, DUSP13B, MOCS3, MRPS34, RPUSD2, MRPL58, UTP11,
KCNJ11, MTRF1, MRPS24, POLDIP2, GEMIN2, KAT14, PREP, TMEM186, PDCD11, COA8, PUS3, RRP1, RYR1, NRDC, NLN, YARS2, WDR5, SENP8, CHRNB1, DNAAF2, SIX4, JSRP1, POLR2D, MRPS18B, UBIAD1,
MRPL9, UQCC4, PPAN, CRKL, STAC3, THTPA, LIAS, TARS2, VTA1, GUF1, RITA1, NOP16, ELP3, DDX28, GRWD1, OIP5, LRRC47, PSMD2, FXR1, KANSL2, MAPK12, OXSM, PDF, PRCC, QRSL1,
SRRD, DPP9, MIX23, UBAC1, ERAL1, FHL3, POP7, RAPSN, PSMB5, ADPRS, FARSA, ZW10, ATP2A1-AS1, MMAA, MAP2K2, COQ5, EEF2KMT, STK25, GNPAT, KPNA3, CHAC2, MRPS18A, NAA30, NGLY1, TOMM22,
HOXC10, TFB2M, CUL2, FEM1A, NOL11, BMS1, KLHL41, C18orf21, PCGF1, CEP20, WDR89, CCDC28B, ZSCAN21, RNF123, IFRD2, RRP1B, POLE3, PABPC4, MAFA, MKNK2, PSMD11, ZNF79, MED20, TRMT10A, AKT1S1,
PHF5A, MARS2, STOML2, THAP1, DNAJC16, UTP4, GPATCH3, DCUN1D5, GEMIN7, MRPL44, TIMM13, MRPS5, TMEM201, CHCHD1, DVL1, ZNF526, WDR12, MRPL38, PRMT5, CNOT7, IMP4, OPTN, PAM16, DDX54, RRP12,
TRIM72, ENDOG, HJV, DPH5, PSMD14, PES1, SCAMP3, AP5S1, ILRUN, TNPO3, MON1A, RBBP5, ENTR1, PROB1, SMTNL2, ENO3, FAN1, BCCIP, NIFK, UBE2G1, TMEM161A, L2HGDH, COA6, ECPAS, CACNG6,
THAP4, PGM1, POLD2, BIN1, PUS1, FASTKD5, INTS7, PINX1, WRAP53, TEAD4, NLE1, ASB12, CHAF1A, BOD1, TADA2B, NOP2, MRLN, CLTCL1, KLHL40, PSMD7, KNOP1, RPAP3, CTU2, WDR3, SURF6,
POLR3E, FTCDNL1, MRPS30, NEU3, TAF12-DT, SAMM50, USP38, VPS4A, CKM, EARS2, COX10, OBSCN, UCP3, LSM12, ASB8, RPP40, TPRKB, P2RX6, SHQ1, SRP68, PCNT, CSTF1, TMOD4, DCAF6, YBX3
